GO0006536 glutamate metabolic process
Mus musculus, miEAA, miRWalk GO mature

microRNAs (3):
- mmu-miR-7b-5p
- mmu-miR-340-5p
- mmu-miR-758-3p
